# HP_PIERRE_ROBIN_SEQUENCE

Organism: Homo sapiens
Source: MSigDB 2026.2.Hs, Human Phenotype Ontology

Pierre-Robin sequence. Pierre Robin malformation is a sequence of developmental malformations characterized by micrognathia (mandibular hypoplasia), glossoptosis and cleft palate. [https://orcid.org/0000-0002-0736-9199]

Members (39):
AMER1 ANKRD17 BMP2 BUB1 CAPRIN1 COG1 COL11A1 COL11A2 COL2A1 COL9A2 DGCR2 DGCR6 DGCR8 EIF4A3 ESS2 FLNA GRB10 GTF3C3 KCNK4 KIF15 LRRC7 MAP3K7 MYMK MYMX NEDD4L
PGM1 PIGA RBM10 RPL17 SATB2 SCUBE3 SLC10A7 SLC35B2 SNRPB TBX1 TGDS UBR5 YY1 ZFX

Exact source: HP:0000201
